microRNA set: NONMMUG004054
Species: Mus musculus
Database: miEAA, NPInter mature

microRNAs (1):
- mmu-miR-135a-5p
